Organism: Bos taurus
Source: Gene Ontology annotations
Aspect: biological process
Evidence codes: IEA electronic annotation

Genes annotated directly (1):
- CSNK2B (casein kinase 2 beta): involved in, IEA

GO term: symbiont-mediated disruption of host cell PML body
The process in which an organism effects a change that impairs the structure or function of the host PML body. A PML body is a nuclear body that reacts against SP100 auto-antibodies (PML = promyelocytic leukemia). The host is defined as the larger of the organisms involved in a symbiotic interaction.
Identifier: GO:0075342
Synonyms: catabolism by symbiont of host cell PML body; degradation by symbiont of host cell PML body; disassembly by symbiont of host cell PML body; disassembly by symbiont of host cell PML body during symbiotic interaction; disassembly by symbiont of host cell PML NB; disassembly by symbiont of host cell PML nuclear body
Parent terms: is a symbiont-mediated disruption of host cellular anatomical structure
